SCIMP (Homo sapiens): relations recorded in curated interaction databases

SCIMP interacts with BLNK (IntAct) [PMID 21930792]; CCDC51 (BioGRID) [PMID 33961781]; CCDC81 (IntAct) [PMID 21930792]; CD37 (IntAct) [PMID 21930792]; CD53 (IntAct) [PMID 21930792]; CSK (IntAct) [PMID 21930792]; GRB2 (IntAct) [PMID 21930792]; INPPL1 (BioGRID) [PMID 33961781]; LYN (IntAct/BioGRID) [PMID 21930792, 23503679]; MEOX2 (BioGRID) [PMID 32296183].